# MP_ABNORMAL_FETAL_LENGTH

Organism: Mus musculus
Source: MSigDB 2026.2.Mm, Mammalian Phenotype Ontology

any anomaly in the measure of a fetus of the head and trunk (head, thorax and abdomen) in the rostral-caudal direction

Members (9):
Fgf10 Wiz Kif4 Cdkn1c Slc7a7 Chat Ghr Alkbh1 Ppard

Exact source: MP:0015005
